Organism: Caenorhabditis elegans
Source: Gene Ontology annotations
Aspect: cellular component
Evidence codes: IDA direct assay; IPI physical interaction

Genes annotated directly (2):
- phb-1: part of, IPI with phb-2 PMID:19812672; IDA PMID:26092086
- phb-2: part of, IPI with phb-1 PMID:19812672; IDA PMID:26092086

GO term: mitochondrial prohibitin complex
A complex composed of two proteins, prohibitin 1 and prohibitin 2 (PHB1/PHB-1 and PHB2/PHB-2) that is highly conserved amongst eukaryotes and associated with the inner mitochondrial membrane. The mitochondrial prohibitin complex is a macromolecular supercomplex composed of repeating heterodimeric subunits of PHB1 and PHB2. The mitochondrial prohibitin complex plays a role in a number of biological processes, including mitochondrial biogenesis and function, development, replicative senescence, and cell death.
Identifier: GO:0035632
Synonyms: mitochondrial inner membrane prohibitin complex
Parent terms: is a inner mitochondrial membrane protein complex
